# Chromosome X

Organism: Rattus norvegicus
Source: miEAA, miRBase Chromosomes mature

microRNAs (113):
- rno-let-7f-2-3p
- rno-let-7f-5p
- rno-miR-105
- rno-miR-1298
- rno-miR-17-2-3p
- rno-miR-17-5p
- rno-miR-188-3p
- rno-miR-188-5p
- rno-miR-1912-3p
- rno-miR-1912-5p
- rno-miR-19b-2-5p
- rno-miR-19b-3p
- rno-miR-201-3p
- rno-miR-201-5p
- rno-miR-20b-3p
- rno-miR-20b-5p
- rno-miR-221-3p
- rno-miR-221-5p
- rno-miR-222-3p
- rno-miR-222-5p
- rno-miR-223-3p
- rno-miR-223-5p
- rno-miR-224-3p
- rno-miR-224-5p
- rno-miR-322-3p
- rno-miR-322-5p
- rno-miR-325-3p
- rno-miR-325-5p
- rno-miR-351-3p
- rno-miR-351-5p
- rno-miR-3551-3p
- rno-miR-3551-5p
- rno-miR-3552
- rno-miR-3559-3p
- rno-miR-3559-5p
- rno-miR-3560
- rno-miR-3573-3p
- rno-miR-3573-5p
- rno-miR-3580-3p
- rno-miR-3580-5p
- rno-miR-3585-3p
- rno-miR-3585-5p
- rno-miR-3589
- rno-miR-361-3p
- rno-miR-361-5p
- rno-miR-362-3p
- rno-miR-362-5p
- rno-miR-363-3p
- rno-miR-363-5p
- rno-miR-374-3p
- rno-miR-374-5p
- rno-miR-384-3p
- rno-miR-384-5p
- rno-miR-421-3p
- rno-miR-421-5p
- rno-miR-448-3p
- rno-miR-448-5p
- rno-miR-450a-3p
- rno-miR-450a-5p
- rno-miR-450b-3p
- rno-miR-450b-5p
- rno-miR-463-3p
- rno-miR-463-5p
- rno-miR-465-3p
- rno-miR-465-5p
- rno-miR-471-3p
- rno-miR-471-5p
- rno-miR-500-3p
- rno-miR-500-5p
- rno-miR-501-3p
- rno-miR-501-5p
- rno-miR-503-3p
- rno-miR-503-5p
- rno-miR-505-3p
- rno-miR-505-5p
- rno-miR-509-3p
- rno-miR-509-5p
- rno-miR-5132-3p
- rno-miR-5132-5p
- rno-miR-532-3p
- rno-miR-532-5p
- rno-miR-542-3p
- rno-miR-542-5p
- rno-miR-547-3p
- rno-miR-547-5p
- rno-miR-652-3p
- rno-miR-652-5p
- rno-miR-672-3p
- rno-miR-672-5p
- rno-miR-676
- rno-miR-741-3p
- rno-miR-741-5p
- rno-miR-742-3p
- rno-miR-742-5p
- rno-miR-743a-3p
- rno-miR-743a-5p
- rno-miR-743b-3p
- rno-miR-743b-5p
- rno-miR-764-3p
- rno-miR-764-5p
- rno-miR-871-3p
- rno-miR-871-5p
- rno-miR-878
- rno-miR-880-3p
- rno-miR-880-5p
- rno-miR-881-3p
- rno-miR-881-5p
- rno-miR-883-3p
- rno-miR-883-5p
- rno-miR-92a-2-5p
- rno-miR-92a-3p
- rno-miR-98-3p
- rno-miR-98-5p
